Organism: Mus musculus
Source: Enrichr library Azimuth 2023
Set type: marker genes of a cell type
Resource: https://azimuth.hubmapconsortium.org/

Genes (9):
- Anln (anillin, actin binding protein)
- Enpp6 (ectonucleotide pyrophosphatase/phosphodiesterase 6)
- Mobp (myelin-associated oligodendrocytic basic protein)
- Mog (myelin oligodendrocyte glycoprotein)
- Plp1 (proteolipid protein (myelin) 1)
- Selenop (selenoprotein P)
- St18 (suppression of tumorigenicity 18)
- Tln2 (talin 2)
- Tmem117 (transmembrane protein 117)

Gene list: Mouse Motor Cortex-cross-species Cluster-Oligodendrocyte 1
